dorsal striatum
Mus musculus, Alliance of Genome Resources curated wild-type expression

Identifier: EMAPA:36575
Parent terms: part of corpus striatum
Child terms with annotated genes: caudate-putamen (265)
Aspect: anatomical structure

Genes expressed here (20):
- Actn2 (actinin alpha 2): (TS28, RT-PCR) PMID:27405468
- Cacna2d3 (calcium channel, voltage-dependent, alpha2/delta subunit 3): (TS28, RT-PCR) PMID:27405468
- Cnr1 (cannabinoid receptor 1): (TS28, RT-PCR) PMID:27405468
- Drd1 (dopamine receptor D1): (TS27, RNA in situ) PMID:26511239
- Drd2 (dopamine receptor D2): (TS27, RNA in situ) PMID:26511239; (TS28, RT-PCR) PMID:27405468
- Gabrg3 (gamma-aminobutyric acid type A receptor, subunit gamma 3): (TS28, RT-PCR) PMID:27405468
- Gpr88 (G-protein coupled receptor 88): (TS28, RT-PCR) PMID:27405468
- Kcnip1 (Kv channel-interacting protein 1): (TS28, RT-PCR) PMID:27405468
- Kcnk2 (potassium channel, subfamily K, member 2): (TS28, RT-PCR) PMID:27405468
- Nrgn (neurogranin): (TS28, RT-PCR) PMID:27405468
- Oprm1 (opioid receptor, mu 1): (TS28, RT-PCR) PMID:32381649
- Pde10a (phosphodiesterase 10A): (TS28, RT-PCR) PMID:27405468
- Rasd2 (RASD family, member 2): (TS28, RT-PCR) PMID:27405468
- Rgs9 (regulator of G-protein signaling 9): (TS28, RT-PCR) PMID:27405468
- Rxrg (retinoid X receptor gamma): (TS28, RT-PCR) PMID:27405468
- Scn4b (sodium channel, type IV, beta): (TS28, RT-PCR) PMID:27405468
- Sez6 (seizure related gene 6): (TS28, RT-PCR) PMID:36368155
- Synpr (synaptoporin): (TS28, RT-PCR) PMID:27405468
- Tac1 (tachykinin 1): (TS28, RT-PCR) PMID:27405468
- Th (tyrosine hydroxylase): (TS28, immunohistochemistry) PMID:31704785

Further genes annotated to more specific terms (255):
Gpr85 Slc6a11 Uchl1 Tpp1 Mbp Ltk Mir129-1 Cdh11 Pip4k2b Capn5 Ogdh Foxp1 Utrn Epha5 Gpr26 Grm3 Pde1b Kcnh5 Camk2n1 Camk1g Gpr19 Htt B3galt2 Lmo3 Zcchc12
Tlr7 Vldlr Prkn Prkar1b Fam124b Wfs1 Gad1 Prkacb Gabbr1 Adipor2 Lmo4 Cbln1 Jph3 Slc1a2 Grm7 Gpr12 Oprd1 Ppm1f Tnk2 Inka2 Rarb Adamts4 Pip4k2c Cul5 Grm1
Phactr3 Lypd1 Scg5 4933409K07Rik Tgfbr1 Rgmb Nsdhl Neto2 Gabra4 Pcdh9 Sorcs3 Pip5k1b Cacna1c Ahi1 Esrrg Htr1f Cited1 Kat5 Ttc3 Foxo1 Ryr2 Rgma Hint1 Gpr3 Fzd1
Kif17 Ptpro Pnck Fam3c Ntn1 Atp8a1 Opalin Slc6a4 Fam89b Fzd8 Oprk1 Axl Sv2a Ablim3 Lmbr1l Chst3 Sorcs1 Ntrk3 Kirrel3 Kcnip4 Kmt5b Mmp17 Pip4k2a Fez1 Celsr2
Dmd Elmo2 Pvalb Kcnq2 Mapkapk2 Slc7a8 Znrd2 Phactr1 Fmr1 Sstr1 Casp3 Trerf1 Cdnf Dlx2 Pdcd10 Htr1d Htr7 Pura Gpr151 Zfp503 Mrtfa Npc1 Med1 Six3 Prune1
Ryr1 Rnf7 Dcx Sema5a Ryr3 Ulk4 Ccm2 Cygb Adcy1 Wiz Neto1 Fos Casp12 Gpr6 Frs3 Ctnnd2 Acvrl1 Bcl11b Tmod2 Fgfr2 Elmo1 Pcdh7 Prkaca Fosl2 Prkar1a
Adgrb2 Htr1b Prmt8 Grk5 Slc9a6 Flrt3 Krit1 Gpr37 Stx12 Npas2 Cxcr4 Epha4 Mmp16 Nrxn3 Chat Fgf11 C030029H13Rik Flrt2 Cntn5 Ppp1r1b Gsk3b Podxl Mir181b-2 Pcdhga12 Prkar2a
Rbfox3 Elmo3 Syp Lsamp Mirlet7d Nrcam Mapk4 Piezo1 Mir129-2 Prkar2b Lmo1 Ptprd Foxp2 Clstn1 Pdyn Ncs1 Msi2 Slc30a3 Usp8 B3galt5 Kcnip2 Ablim2 Sema3f Serpinb6a Camk1d
Lats2 Rtn4rl1 Shank3 Sema6c Drd3 Alk Gpr155 Pcdh11x Pip5k1c Rtl1 Slc29a4 Lrrk2 Zeb2 Frs2 Unc5b Gtf2ird1 Timeless Grik5 Bsg Ppm1g Mecp2 Adcy5 Mtmr2 Ccnd1 Mtmr1
Manf Slc40a1 Eomes Ms4a3 Kcnip3 Tspyl2 Hip1r Lingo1 Ppard Mef2a Htr1a Penk Nos1 Fam120a Pdgfra Jph4 Ric8a Cacng4 Camk2n1os Nme1 Pantr1 Slc1a3 Mir181b-1 Rgs4 Adgre5
Tspan5 Slc6a9 Esrra Pcp4 Sema4f
